Organism: Homo sapiens
Source: Enrichr library CCLE Proteomics 2020
Set type: proteins with high abundance in a cell line or tissue by mass spectrometry
Resource: https://portals.broadinstitute.org/ccle

Genes (628):
ABCB6 ABHD10 ACADS ACADSB ACAT1 ACBD3 ACBD5 ACOT13 ACOT9 ADAM15 ADAM17 ADAR ADGRL2 AGTPBP1 AHCTF1 AKAP17A AKAP6 AKIP1 ALCAM ALDH18A1 ALDH1A2 ALDH1B1 ALDH2 ALDH6A1 ALG10
AMOT ANAPC10 ANGEL1 ANKRD46 AP1AR APBA3 APBB2 APOBEC3A APOBEC3B APOO ARB2A ARID1B ARL4C ARL6IP6 ARMC1 ARSK ASAH1 ASH1L ASPH ATP1A3 ATP1B1 ATP5F1A ATP5PO ATP7A AXIN1
B3GNT3 BAG2 BANK1 BAP1 BARD1 BAZ1B BAZ2A BCKDHB BCLAF3 BICD1 BLZF1 BMS1 BPHL BPNT2 BRCA1 BRD2 BRPF3 BSPRY C1orf226 CABIN1 CACTIN CAMK2G CBR4 CBX6 CCAR2
CCDC180 CCDC47 CCDC71 CCNQ CCNT2 CD19 CD276 CD81 CDC73 CDCA7L CDCA8 CDKN1A CDR2 CDS1 CDT1 CDYL CELF2 CELSR1 CENPF CENPK CEP131 CEP20 CEP83 CETN2 CHCHD4
CHST2 CISD2 CKAP2L CLMB CLPP CLYBL CMC1 CMTM6 CNNM3 COL18A1 COMMD3-BMI1 COQ3 COQ5 COQ6 COQ7 COQ8B COQ9 CORO1C COX11 CPOX CPT2 CRAMP1 CRB3 CREG1 CRELD1
CRELD2 CRYZ CSF2RA CTNNB1 CUX1 CXCL8 CYB5A CYP4F12 DBT DCAF1 DCBLD2 DCDC2 DDRGK1 DDX54 DEK DGCR8 DHODH DHRS7 DHX37 DIPK1B DLG1 DLG2 DLG3 DMD DNAJB12
DPP4 DSC2 DSG2 EARS2 EEIG1 EFNA5 EHF EHMT2 ELAVL1 ELMOD2 EML6 ENPP5 EP300 EPB41L2 EPC2 EPHX1 ERLIN2 EXOG EXOSC10 EXOSC7 EZH1 FAM169A FAM185A FAM241B FAM76A
FAM76B FAM8A1 FAS FBXO38 FDXR FECH FGFR2 FGFR3 FH FKBP15 FKBP8 FOXRED1 FRAS1 FRMD8 FRMPD1 FTSJ3 FUCA1 FUCA2 FYRD1 GATAD1 GBP5 GCAT GGA2 GGT7 GLE1
GLIPR2 GLS GLYR1 GNAS GNB2 GNB3 GNG12 GNG7 GNL2 GNL3 GOLGA2 GOLM2 GORASP1 GPR161 GRAMD1C GREB1 GRSF1 GTF3C2 GUF1 GULP1 GUSB H1-2 HACL1 HADH HASPIN
HAVCR2 HBZ HIBADH HIP1 HIRA HMGCL HNRNPA1 HNRNPLL HOGA1 HOMER1 HOMER2 HSD17B8 HSDL2 HSF2 HSPD1 IBA57 IDUA IFT56 IMMP1L IMMT INO80 INTS5 ISCA1 ITGAV ITGB5
ITGB8 IWS1 JADE3 JSRP1 KAT14 KAT5 KAZN KCTD10 KCTD18 KIAA0753 KIAA1328 KIF18B KIF20A KIF20B KIF21B KIF26B KIFAP3 KIRREL1 KREMEN2 KRT8 KRTCAP3 KSR2 L2HGDH L3MBTL2 LACTB2
LAMB2 LAMC1 LAMTOR2 LAMTOR3 LAS1L LBR LGMN LIN7C LMNB1 LMNB2 LRP6 LRP8 LRRC41 LSG1 LYRM1 MACROD1 MAGI3 MALSU1 MATR3 MBLAC2 MCAT MCM3AP MDGA1 ME2 MED21
MEX3D MGAT4B MICOS10 MICOS13 MINDY2 MMAB MMP7 MNS1 MPDZ MPHOSPH8 MPHOSPH9 MRM1 MRPL37 MRPS22 MSANTD3 MSX1 MTA1 MTF2 MTG1 MTG2 MTHFD1L MTRF1 MTX2 MUC16 MUC20
MXRA7 MYLK NCLN NDUFA3 NDUFAF4 NDUFC1 NDUFS3 NEB NFE2L2 NIPSNAP1 NISCH NOL9 NOM1 NOMO2 NOP14 NOP2 NOS1AP NPM3 NRCAM NTHL1 NUCB1 NUDT21 NUDT6 NUP210 NUP37
NUP43 NUP54 NXT1 OBSL1 OCIAD1 OCIAD2 OCLN ODAD2 OFD1 ORC1 OSBPL10 OSGEPL1 OXSM PAFAH2 PALLD PALM3 PALS1 PAPLN PARD3 PARD3B PATJ PCSK6 PDHA1 PDHB PDIA6
PDP1 PDP2 PDSS2 PDZD8 PECR PELP1 PERP PGAM5 PGRMC1 PGRMC2 PHIP PHKA2 PHLDB3 PIBF1 PIEZO2 PIGH PIK3C2A PITPNM3 PKD2 PLAUR PLCB4 PLCH1 PLEKHA5 PLEKHM2 PLEKHN1
PLGRKT PLLP PLPP2 PLRG1 PMPCA PMPCB POLDIP3 POLR1E POLR2D POLR2H POLR2L PPOX PPP1CB PPP1CC PRCP PRDX3 PRDX4 PRICKLE2 PRPF38B PTGES2 PTPRG PTPRK PUF60 PWWP2A PYCR1
PYCR2 QRSL1 RAB11FIP2 RAB11FIP4 RAB33B RAD18 RAD52 RANBP2 RANGAP1 RASAL1 RASEF RBM15B RBM5 RBMY1B REV1 REV3L RFC1 RGL3 RGPD5 RHBDD3 RHOA RIF1 RLF RMDN1 RND3
RNF170 RNF185 RNF43 RNF5 RNF6 ROR1 RP2 RPUSD3 RRAS2 RRP1B RRP9 RSF1 RTKN SAA2 SALL1 SBSPON SCAI SCAMP1 SCD5 SCHIP1 SCO1 SCO2 SCOC SDF4 SDHAF3
SDR39U1 SEMA4F SETD2 SETD5 SETD9 SF3A1 SF3A3 SF3B1 SGO1 SH3BP4 SHQ1 SIAE SIGMAR1 SIL1 SIN3B SINHCAF SIRT3 SKP2 SLC25A14 SLC25A24 SLC36A4 SLC39A6 SLC48A1 SLC4A2 SLC4A8
SLMAP SLX4 SMARCAD1 SMARCC2 SMIM1 SMIM20 SNRPA SNRPD3 SNRPF SNTB1 SNTB2 SNX30 SOBP SON SP140 SPAG1 SPANXB1 SPIDR SPP1 SPRYD7 SPTY2D1 SRRM2 SSR1 STAC STBD1
STIM2 STOML2 STRBP STX17 STX6 SUDS3 SYS1 TAF1 TASOR TBC1D30 TCTN3 TEC TECR TEX264 THNSL1 THOC7 THRAP3 THSD7A TIMM44 TJP1 TLCD4 TLE1 TM2D3 TMED9 TMEM115
TMEM129 TMEM147 TMEM161A TMEM209 TMEM38B TMEM9 TMF1 TMX4 TNFRSF10A TNFSF9 TOB1 TOR1AIP2 TP53BP1 TREX1 TRIM4 TRIQK TRMT61B TSFM TSPAN14 TTC17 TTC19 TTF1 TUSC2 TWSG1 TXNL4A
TYSND1 UBBP4 UBTF UBXN4 UHRF2 ULBP3 UQCC4 UQCRC2 USP42 UTRN VAMP2 VARS2 VCAN VDAC2 VLDLR VTCN1 WDR18 WDR24 WDR59 WDR76 WRN XAGE2 XIRP1 XPC YBEY
YEATS2 YIPF2 ZBTB18 ZBTB20 ZBTB21 ZBTB4 ZBTB44 ZBTB48 ZBTB5 ZBTB9 ZC3H3 ZCCHC9 ZFP36 ZFYVE16 ZFYVE27 ZMYM4 ZNF268 ZNF317 ZNF341 ZNF525 ZNF532 ZNF557 ZNF608 ZNF611 ZNF618
ZNF638 ZNF816 ZNF823

Set: HEC265 ENDOMETRIUM TenPx37
